# dendritic spine maintenance (GO:0097062)

Organism: Mus musculus
Source: miEAA, GO Annotations indirect mature

microRNAs (44):
mmu-let-7b-5p, mmu-miR-105, mmu-miR-124-3p, mmu-miR-129-1-3p, mmu-miR-129-2-3p, mmu-miR-133a-3p, mmu-miR-136-5p, mmu-miR-150-5p, mmu-miR-15a-5p, mmu-miR-19b-3p, mmu-miR-1a-3p, mmu-miR-223-3p, mmu-miR-291a-3p, mmu-miR-294-3p, mmu-miR-295-3p, mmu-miR-296-3p, mmu-miR-297a-5p, mmu-miR-298-5p, mmu-miR-301b-3p, mmu-miR-302a-3p, mmu-miR-302b-3p, mmu-miR-302d-3p, mmu-miR-3064-5p, mmu-miR-3085-3p, mmu-miR-30e-5p,
mmu-miR-3110-5p, mmu-miR-324-3p, mmu-miR-327, mmu-miR-340-5p, mmu-miR-34a-5p, mmu-miR-34b-5p, mmu-miR-466d-5p, mmu-miR-466i-5p, mmu-miR-466k, mmu-miR-466l-5p, mmu-miR-5125, mmu-miR-5127, mmu-miR-539-5p, mmu-miR-541-5p, mmu-miR-669b-5p, mmu-miR-706, mmu-miR-758-3p, mmu-miR-7b-5p, mmu-miR-96-3p
